segregation
Homo sapiens, Harmonizome dataset GeneRIF Biological Term Annotations

Set type: biological term
Association: gene-biological term associations from literature-supported statements describing functions of genes
Measurement: association by literature curation

Genes (164):
SMC5, HLA-DQB1, DSN1, RAB22A, SKP1, MTOR, CRYGD, RSPH9, TACC3, ILK, STAG3, ARL8B, SEPTIN2, XPO1, CNR1, NUMA1, POT1, LIMK1, CENPW, CCNB2, EIF3E, BOC, KNL1, PTTG1, NRG1,
ABCA3, XRCC3, CUL1, CENPH, PIK3CB, CDC6, BUB1B, DNMT3A, DNMT3B, MYH11, DDX11, FOXM1, MAD2L1, NCAPG2, CIB1, CENPA, SGO1, BCL11A, RAB24, NDN, APC, TTK, CCNA2, ARL8A, CDC14A,
LMNA, CDK1, MMS19, BUB1, ACADM, SENP1, TAF3, TRIM36, LRRK2, PKM, TOP2A, RAD51, CENPU, GJB1, RAD51C, RET, ESR1, KNSTRN, HIP1R, MUTYH, FLOT1, TP53, RAE1, CLPX, LAMTOR5,
ERCC2, BIRC5, SNX9, NPLOC4, OGT, APEX1, CDC25C, CCNB1, SKAP1, PPP1R12A, SUV39H1, UFD1, DDX3X, TOP2B, RALBP1, GNAQ, PINX1, BRCA1, PDIA3, CDKN2A, AURKA, RALA, FLOT2, HBG1, CENPK,
CTLA4, STX11, AURKB, NDC80, GSK3B, THPO, H3C2, KDM1A, HBG2, IGF1R, JAKMIP1, CLTC, CBX5, KIF2C, ANXA2, ZEB1, UBE3A, SMC6, MYCN, CCR5, CDC14B, HLA-DRB1, KIF4A, TTR, ERBB2,
NEK2, CDKN1B, PTN, PIM1, SAFB, BLM, SPINK7, VEGFA, NCAPH2, CENPF, AURKC, RANBP2, CENPI, PLK1, ORC6, MIS12, PAX4, INO80, OLIG2, CENPE, NAA60, SENP2, TERF1, BRCA2, CDCA4,
AJUBA, WASL, CHFR, TP63, TNFRSF13B, CCR2, NUF2, LIMK2, EBNA1BP2, PRKDC, HBA1, PDE8B, PTEN, PLK3
